Organism: Bos taurus
Source: Gene Ontology annotations
Aspect: biological process
Evidence codes: IEA electronic annotation

Genes annotated directly (1):
- KCNQ1 (potassium voltage-gated channel subfamily Q member 1): involved in, IEA

Further genes annotated to more specific terms (3):
PTGER3, SCT, TFF2

GO term: regulation of gastric acid secretion
Any process that modulates the rate frequency or extent of gastric secretion. Gastric secretion is the regulated release of gastric acid (hydrochloric acid) by parietal or oxyntic cells during digestion.
Identifier: GO:0060453
Parent terms: is a regulation of digestive system process; is a regulation of secretion
Regulates: regulates gastric acid secretion
Child terms with annotated genes: negative regulation of gastric acid secretion (3); regulation of gastrin-induced gastric acid secretion (1)
